Organism: Mus musculus
Source: Mouse Genome Informatics, Mammalian Phenotype annotations of single-gene genotypes

Genes whose perturbation gives this phenotype (13):
- Col6a1 (collagen, type VI, alpha 1): Col6a1<tm1Gmb>/Col6a1<tm1Gmb> PMID:9817932; Col6a1<tm1Gmb>/Col6a1<+> PMID:9817932
- Dmd (dystrophin, muscular dystrophy): Dmd<mdx>/Dmd<mdx> PMID:1865908; Dmd<mdx>/Y PMID:19535499; Dmd<mdx>/Dmd<mdx> PMID:19535499; 1 more
- Dock1 (dedicator of cytokinesis 1): Dock1<tm1Jfco>/Dock1<tm1Jfco> PMID:18820033
- Fbn1 (fibrillin 1): Fbn1<tm3Rmz>/Fbn1<tm3Rmz> PMID:16407178
- Flnc (filamin C, gamma): Flnc<tm1Lmk>/Flnc<tm1Lmk> PMID:16914736
- Hnrnpa1 (heterogeneous nuclear ribonucleoprotein A1): Hnrnpa1<tm1.1Cyf>/Hnrnpa1<tm1.1Cyf> PMID:28077597
- Ilf3 (interleukin enhancer binding factor 3): Ilf3<tm1Pnk>/Ilf3<tm1Pnk> PMID:15746098
- Myf6 (myogenic factor 6): Myf6<tm1Wb>/Myf6<tm1Wb> PMID:7588068
- Mymx (myomixer, myoblast fusion factor): Mymx<em1Shcs>/Mymx<em1Shcs> PMID:28569755
- Nrg1 (neuregulin 1): Nrg1<tm1Lwr>/Nrg1<tm1Lwr> PMID:10707974
- Six1 (sine oculis-related homeobox 1): Six1<tm1Mair>/Six1<tm1Mair> PMID:12668636
- Snap25 (synaptosomal-associated protein 25): Snap25<tm1Mcw>/Snap25<tm1Mcw> PMID:11753414
- Tcf15 (transcription factor 15): Tcf15<tm1Eno>/Tcf15<tm1Eno> PMID:8955271

Phenotype: abnormal intercostal muscle morphology
any structural anomaly of the respiratory muscles that arise from the lower border of one rib and insert into the upper border of the adjoining rib
Identifier: MP:0002280
Parent terms: is a abnormal hypaxial muscle morphology
